cellular response to putrescine (GO:1904586)
Mus musculus, miEAA, GO Annotations indirect mature

microRNAs (4):
- mmu-miR-3108-5p
- mmu-miR-329-3p
- mmu-miR-362-3p
- mmu-miR-377-3p
